Disease: spondyloepiphyseal dysplasia with congenital joint dislocations
Species: Homo sapiens
Database: Alliance of Genome Resources disease annotations
Description: A spondyloepiphyseal dysplasia that is characterized by short stature of prenatal onset, joint dislocations (knees, hips, radial heads), club feet, and limitation of range of motion that can involve all large joints.
Identifier: DOID:0050813
Synonyms: CDMD; chondrodysplasia with multiple dislocations; CHST3-RELATED DISORDER; CHST3-related skeletal dysplasia; HSD; humero-spinal dysostosis
Parent terms: is a physical disorder; is a spondyloepiphyseal dysplasia
Evidence codes: IAGP association of genotype and phenotype

Associated genes (1):
- CHST3 (carbohydrate sulfotransferase 3): implicated, IAGP
